Organism: Homo sapiens
Source: ChEA3 tissue library, liver
Content: genes co-expressed with the factor in samples of this tissue

Co-expressed genes (300):
DHX57, YLPM1, CHD8, CHD4, NVL, CNTROB, SMARCC1, IQCC, CCDC138, TAF1, RBM19, NUP107, QRICH1, TFAP4, S100PBP, PPWD1, NASP, EYA3, ZMYM4, FUBP1, SF3B3, TOP3A, ARIH2, ZNF789, HSPA4,
PCF11, IFT172, MTA2, DAZAP1, MAP3K4, NUP214, CPSF6, FOXK1, HNRNPU, ZFYVE26, ZNF197, ANP32A, FANCA, ZNF445, KDM3B, DCAF16, UBE4B, LARS1, RCC2, NEMP1, KPNB1, ARID2, SASS6, GTF3C2, GTF3C1,
POLR1A, NSD1, EMC1, SBNO1, NOM1, IPO9, SART3, SSRP1, E2F5, CHAF1B, CEP152, IGF1R, LMNB1, ZNF778, INO80, NCBP3, HERC2, ZNF740, MED13L, ARHGAP11B, USP49, ANAPC1, HACE1, CNOT10, HAUS5,
CLSPN, WTIP, DNMT1, MRE11, AGO1, ACIN1, WDR70, RBM5, ODF2, CTDSPL2, ATRIP, ZBTB35, EIF4ENIF1, CHAF1A, ZNF519, ZFP30, ZNF609, TBX20, CAD, RBM28, PDCD11, DBF4B, POLE, OBI1, NOP14,
HEATR1, JAKMIP3, PRKDC, RP11-507K12.1, THRAP3, ZNF780A, SETD4, MRPS18AP1, MED12, SLX4, MSH6, ZNF221, SUZ12P1, R3HDM1, SUPT16H, SIN3A, SETD2, BICD1, ZNF808, NUP43, HELLS, GRPEL2, HNRNPA1, FBXL19, PRPF3,
RBM26, NUP205, TTBK2, MGA, UBR5, CHD7, NUP93, PRPF8, TCOF1, GINS4, TCERG1, PRKX, KDM1A, CBX5, ECPAS, DIDO1, NR2C2, BAHD1, ITPR1, NEURL4, BAZ2A, CDC25A, EDRF1, XPO1, CCDC77,
JRK, TLK2, INCA1, TICRR, CPAP, CEP295, FAF1, CKAP5, TTF2, PFAS, RPL13A, ZNF137P, FAM53C, ZNF133, RBBP4, CEP83, LHX4, KIF7, L3MBTL2, XPO6, CEP250, CNOT1, SMARCC2, PDPR, DROSHA,
GARIN3P1, TET3, OR4S1, MPHOSPH9, USP48, MASTL, SH2D6, ZNF875, GDF11, NUP188, ADCY3, BRWD3, RPS8, MDC1, CTD-2116N17.1, CCDC180, RBM12B, PRRC2B, AHCTF1, DDX23, ING5, ZNF765, HEATR6, OR14A16, GTF3C3,
RBM15, GPATCH2L, MCM6, ZNF852, CHRFAM7A, RAD52, ZNF813, FANCD2, ELMO2, EEF2K, ZNF286B, UBAP2L, AP4E1, TSC1, TRRAP, ZNF439, LINC01347, RP11-726G1.1, LRP8, ZNF845, IK, BRIP1, ZKSCAN5, ZNF346, GRIK5,
OGA, MAPKAPK5, SMG8, ZNF419, SPEN, DDX11, UBE2Q2P8, KLHL18, FAM78A, CEP85, PSMC3IP, PAXIP1, DONSON, RAD51C, RP3-369A17.6, IGLVIV-53, ULK4, RP11-250H24.2, TPR, CEP192, RP11-366N18.2, FOCAD, MCM3, ZNF586, RP1-90J20.10,
AEBP2, OR5AC1, CTD-2583A14.10, RP11-252A24.2, SLC38A6, SUPT20H, EWSR1, OTUD3, ZNF337, RPSA, MED23, PARP1, NSD2, ALMS1, LRBA, ZNF629, DDN, RYR1, LAS1L, GNL3L, RNGTT, GCN1, GEMIN5, CSNK1A1P1, EFTUD2,
CCNT1, ANKRD17, AC136352.1, FOXK2, NUP133, ZNF625, SNRNP200, EZH2, RABL6, SMCR8, RHEBL1, POMK, IFT56, ZNF45, PHF19, BRPF1, XRCC2, KNTC1, SLC16A6P1, LARP1, MTA1, ZNF512, ZBTB49, GUSBP1, RALGAPB

Transcription factor: ZNF589 (zinc finger protein 589)
